Organism: Mus musculus
Source: Enrichr library MGI Mammalian Phenotype Level 4 2024
Set type: genes associated with a phenotype
Resource: http://www.informatics.jax.org/

Genes (11):
Cftr, Chrm2, Chrm3, Chrm4, F2r, F2rl1, Malrd1, Muc1, Pctp, Soat2, Sox17

Gene set: Abnormal Gallbladder Physiology MP:0005085
